PMC2527015-1471-2407-8-229-S1.xls-24h up-Gene Symbol
Homo sapiens, Enrichr library Rummagene signatures

Study: PMC2527015
Set type: gene sets mined from supplementary tables of open-access papers
Resource: https://rummagene.com/

Labelled up (112):
SOX9, MAP3K9, PSG8, VEGFA, SH2D2A, CLCF1, TXNRD1, PCDH1, PSG9, CEACAM7, AKR1C2, FOXA1, ZNF558, CYP4F12, HSD11B1, TMEM156, DHRS3, GCC2, SDCBP2, PSG3, CA2, SQSTM1, ADAM8, SERPINB2, APOBEC3G,
TIMP3, IGFBP3, SPP1, CLDN4, CEACAM1, GLMP, FOLR2, PTGR1, THBD, FYB1, PSG6, ZNF557, AKR1C4, SEC14L2, APOBEC3D, NCF2, HDAC9, SACK1A, CCNA1, PSG4, PTGES, OTUB2, POPDC3, TSPAN7, DENND4B,
BIK, AKR1C3, SERPIND1, ATP9A, FAM110C, CYP4F11, GPRC5A, APOBEC3F, GCLM, AKR1B10, SLC7A11, RAPGEF3, CCL20, SERP2, IL1B, AKR1C1, HMOX1, IL24, APOBEC3H, PORCN, APOBEC3B, FTL, HBEGF, PSG1, PTAFR,
FADS1, TTC14, ID1, CEACAM6, SH3KBP1, KCNN4, CYP4F2, TMCC3, LIF, KYNU, FOLR3, FTH1, HCAR3, ABHD4, STK10, IL13RA2, IL33R, CEACAM5, GRB10, STX1A, PTPRE, PSG7, AKR1B15, MCOLN1, LRATD2,
HCAR2, TFRC, RHOF, PIR, PLAT, TP53INP1, ANXA10, SLC35C1, H1-2, BTG1, NQO1, NRIP1
